# Terminal nucleotidyltransferases (TENT)

Organism: Homo sapiens
Source: HGNC gene groups

In eukaryotes, almost all RNA species are processed at their 3' ends and most mRNAs are polyadenylated in the nucleus by canonical poly(A) polymerases. In recent years, several terminal nucleotidyl transferases (TENTs) including non-canonical poly(A) polymerases (ncPAPs) and terminal uridyl transferases (TUTases) have been discovered. In contrast to canonical polymerases, TENTs' functions are more diverse; some, especially TUTases, induce RNA decay while others, such as cytoplasmic ncPAPs, activate translationally dormant deadenylated mRNAs. References: PMID:30057901, PMID:30397099.

Members (11):
MTPAP, TENT2, TENT4A, TENT4B, TENT5A, TENT5B, TENT5C, TENT5D, TUT1, TUT4, TUT7

Identifier: HGNC group 1619
